NEGR1 (Homo sapiens): relations recorded in MSigDB transcription factor motif sets

NEGR1 has its expression controlled by ATF2; CUX1; MAF; MYOD1; MYOG; NFIL3; NR3C1; PAX4; TCF3; TFDP1; ZIC1; ZIC3.